Organism: Caenorhabditis elegans
Source: Alliance of Genome Resources disease annotations
Evidence codes: IEA electronic annotation

Associated genes (2):
- kin-2 (cAMP-dependent protein kinase regulatory subunit): implicated via orthology, IEA based on PRKAR1A (Hsa), Prkar1a (Mmu)
- pde-4 (Phosphodiesterase;putative 3',5'-cyclic-AMP phosphodiesterase pde-4): implicated via orthology, IEA based on PDE4D (Hsa)

Disease: acrodysostosis
A dysostosis that results in shortening of interphalangeal joints located in hand or located in foot along with mental deficiency.
Identifier: DOID:14669
Synonyms: acrodysplasia; Arkless-Graham syndrome; Maroteaux-Malamut syndrome; nasal hypoplasia-peripheral dysostosis-mental retardation syndrome; peripheral dysostosis; peripheral dysostosis-nasal hypoplasia-mental retardation (PNM) syndrome
Parent terms: is a intellectual disability; is a dysostosis; is a osteochondrodysplasia
